nucleoside phosphate metabolic process
Candida albicans SC5314, Gene Ontology annotations

The chemical reactions and pathways involving any phosphorylated nucleoside.

Identifier: GO:0006753
Synonyms: nucleoside phosphate metabolism
Parent terms: is a organophosphate metabolic process; is a nucleobase-containing small molecule metabolic process
Child terms with annotated genes: acyl-CoA metabolic process (24); nucleotide metabolic process (115); nucleoside monophosphate metabolic process (25); nucleoside diphosphate metabolic process (24); purine nucleoside triphosphate metabolic process (42); pyrimidine nucleoside triphosphate metabolic process (6); nucleotide-sugar metabolic process (11); coenzyme A metabolic process (8); nucleoside phosphate catabolic process (29); nucleoside phosphate biosynthetic process (92)
Aspect: biological process
Evidence codes: IBA biological aspect of ancestor

Genes annotated directly (1):
- YSA1 (ADP-ribose diphosphatase): involved in, IBA

Further genes annotated to more specific terms (159):
AAH1, ACS1, ACS2, ADE1, ADE12, ADE13, ADE17, ADE2, ADE4, ADE5,7, ADE6, ADE8, ADK1, AGC1, AGM1, APA2, APT1, ATP1, ATP14, ATP16, ATP17, ATP18, ATP19, ATP2, ATP20,
ATP3, ATP4, ATP5, ATP6, ATP7, ATP8, ATP9, BNA31, BNA4, CAALFM_C107840WA, CAALFM_C108490WA, CAALFM_C111790WA, CAALFM_C113270WA, CAALFM_C114310WA, CAALFM_C201530CA, CAALFM_C203210WA, CAALFM_C203360WA, CAALFM_C204340CA, CAALFM_C205960CA, CAALFM_C205980CA, CAALFM_C205990CA, CAALFM_C209970CA, CAALFM_C210060CA, CAALFM_C210630WA, CAALFM_C305760WA,
CAALFM_C306110CA, CAALFM_C401820CA, CAALFM_C404160WA, CAALFM_C406230CA, CAALFM_C500260WA, CAALFM_C500800CA, CAALFM_C502220CA, CAALFM_C504360CA, CAALFM_C505130CA, CAALFM_C602410WA, CAALFM_C602560WA, CAALFM_C602980CA, CAALFM_C603130WA, CAALFM_C700060CA, CAALFM_C700150WA, CAALFM_CR00350WA, CAALFM_CR03740CA, CAALFM_CR05440WA, CAALFM_CR05480WA, CAALFM_CR06690CA, CAB3, CAT2, CDC19, CDC21, CTN1,
CTN3, CYR1, DUT1, ENO1, ERG12, ERG13, ERG8, FAA4, FAD1, FBA1, FHL1, FMP28, GAL10, GAL102, GAL7, GDA1, GFA1, GLK1, GLK4, GNA1, GND1, GPM1, GPM2, GUA1, GUK1,
GUT2, HAL3, HAM1, HMG1, HNT1, HNT2, HPD1, HPT1, HXK1, HXK2, IDP1, IDP2, IMH3, ISN1, LAT1, LSC2, MVD, NPT1, PCD1, PDA1, PDB1, PDE1, PDX1, PFK1, PFK2,
PGI1, PGK1, PMI1, PMM1, PNC1, PNP1, POS5, PRS1, PRS5, QCR10, RKI1, RNR1, RNR21, SOL3, SRB1, STF2, TAL1, TDH3, TES1, TES15, TFP1, TKL1, TPI1, UAP1, UGP1,
URA1, URA3, URA4, URA5, URA6, URA7, VMA2, YNK1, ZWF1
